GO term: glucosidase II complex
Species: Sus scrofa
Database: Gene Ontology annotations
Description: A heterodimeric complex that catalyzes the trimming of glucose residues from N-linked core glycans on newly synthesized glycoproteins.
Identifier: GO:0017177
Parent terms: is a endoplasmic reticulum protein-containing complex; is a glucosidase complex
Aspect: cellular component
Evidence codes: IBA biological aspect of ancestor; IEA electronic annotation; ISS sequence or structural similarity

Genes annotated directly (2):
- GANAB (glucosidase II alpha subunit): part of, IEA; ISS; IBA
- PRKCSH (PRKCSH beta subunit of glucosidase II): part of, IBA; IEA
